perinuclear region of cytoplasm
Xenopus laevis, Gene Ontology annotations

Cytoplasm situated near, or occurring around, the nucleus.

Identifier: GO:0048471
Parent terms: is a cellular anatomical structure; part of cytoplasm
Child terms with annotated genes: perinuclear endoplasmic reticulum (7)
Aspect: cellular component
Evidence codes: IDA direct assay; IEA electronic annotation; ISS sequence or structural similarity

Genes annotated directly (3):
- zfyve1.S (zinc finger FYVE-type containing 1 S homeolog): located in, ISS
- nanos1.L (nanos homolog 1 L homeolog): located in, IDA PMID:21195170; IEA
- anp32a.L (acidic nuclear phosphoprotein 32 family member A L homeolog): located in, ISS

Genes annotated directly: located in, IEA (156):
aifm1.L ankrd13a.L ankrd13a.S ankrd13b.L ankrd13b.S apba3.L apba3.S apc2.L arfgef1.L arfgef1.S arfgef2.L arhgap10.L arhgap10.S bri3.L cabp7.L cabp7.S caln1.S casc3.L casc3.S ccar1.L ccnf.L cdk5r1.L cdk5r1.S cherp.L cops5.S
ctdnep1.L ctif.L ctif.S cyld.L dcun1d3.L dcun1d3.S dgat2.L dgat2.S dnaja1.L dnaja1.S dnajb6.L dnajb6.S eif4h.L eif4h.S emp2.L emp2.S erbb2.L erbb2.S exoc3.L exoc8.S fam168b.S fbxw8.L fignl1.L flrt1.L flrt1.S
gak.S gper1.L gper1.S hip1.S hip1r.L hip1r.S klhl20.L mapk8ip3.L mapkap1.L mapkap1.S mgat1.L mgat1.S mogat2.2.L mogat2.L mtmr9.L mtmr9.S mtpn.L mtpn.S myo6.L myo6.S ncs1.L ndor1.L neurl1.L neurl1.S noct.L
optn.L optn.S pclaf.L pdcl3.L pdcl3.S pdlim4.L pdlim4.S pick1.L pick1.S pkp1.L pkp1.S pld1.L pld1.S plekhf1.S prkcd.L prkcd.S prkcg.L prkcg.S prkra.L pstpip1.L pstpip1.S ptges.L ptges.S ptk2b.S rab24.L
rab24.S rad51c.L rapgef2.L rapgef2.S rhpn2.L rhpn2.S rnf128.L scn5a.L scn5a.S sec16a.L sec16a.S sh3rf1.L sh3rf1.S slc2a10.S slc2a12.L slc2a4.L sncg.L sncg.S spag9.S spast.L spast.S stk16.L stk33.S synj1.L synj1.S
tamalin.L tamalin.S tarbp2.L tarbp2.S th.S traf4.L trappc2.L trappc2.S trappc2l.L trim37.L trim37.S tsnax.S twf2.L twf2.S ubqln1.L ubqln1.S ubqln4.L ubqln4.S unc45a.L unc45b.L unc45b.S upf2.L upf2.S usp2.L usp2.S
usp20.L usp33.L usp33.S wdr44.L ythdc2.L zpr1.L

Genes annotated directly: located in, ISS; IEA (9):
azin2.S, fbxl5.L, fmr1.L, fmr1.S, pclaf.S, rtraf.L, slc39a9.L, slc39a9.S, vcl.S

Further genes annotated to more specific terms (4):
- osbpl6.S (oxysterol binding protein like 6 S homeolog)
- osbpl6.L (oxysterol binding protein like 6 L homeolog)
- osbpl3.L (oxysterol binding protein like 3 L homeolog)
- osbpl3.S (oxysterol binding protein like 3 S homeolog)
